Organism: Homo sapiens
Source: Harmonizome dataset GO Biological Process Annotations
Set type: biological process
Association: gene-biological process associations from curated gene annotations
Measurement: association by literature curation

Genes (32):
- MR1 (major histocompatibility complex, class I-related)
- HFE (homeostatic iron regulator)
- PVR (PVR cell adhesion molecule)
- HLA-F (major histocompatibility complex, class I, F)
- STAT5A (signal transducer and activator of transcription 5A)
- CADM1 (cell adhesion molecule 1)
- NCR3 (natural cytotoxicity triggering receptor 3)
- CD226 (CD226 molecule)
- IL12RB1 (interleukin 12 receptor subunit beta 1)
- AZGP1 (alpha-2-glycoprotein 1, zinc-binding)
- IL23A (interleukin 23 subunit alpha)
- FADD (Fas associated via death domain)
- IL23R (interleukin 23 receptor)
- CCL2 (C-C motif chemokine ligand 2)
- LAG3 (lymphocyte activating 3)
- XCL1 (X-C motif chemokine ligand 1)
- HLA-G (major histocompatibility complex, class I, G)
- IL21 (interleukin 21)
- STX7 (syntaxin 7)
- NECTIN2 (nectin cell adhesion molecule 2)
- P2RX7 (purinergic receptor P2X 7)
- LAMP1 (lysosome associated membrane protein 1)
- CRTAM (cytotoxic and regulatory T cell molecule)
- B2M (beta-2-microglobulin)
- STAT5B (signal transducer and activator of transcription 5B)
- NOS2 (nitric oxide synthase 2)
- IL12A (interleukin 12A)
- F2RL1 (F2R like trypsin receptor 1)
- IL12B (interleukin 12B)
- SH2D1A (SH2 domain containing 1A)
- HLA-E (major histocompatibility complex, class I, E)
- AP1G1 (adaptor related protein complex 1 subunit gamma 1)

Set: positive regulation of leukocyte mediated cytotoxicity
Any process that activates or increases the frequency, rate or extent of leukocyte mediated cytotoxicity. (Gene Ontology, GO_0001912)
Link: http://amigo.geneontology.org/amigo/term/GO:0001912
